Disease: isolated anhidrosis with normal sweat glands
Species: Rattus norvegicus
Database: Alliance of Genome Resources disease annotations
Description: An anhidrosis that has material basis in homozygous mutation in the ITPR2 gene on chromosome 12p11.
Identifier: DOID:0060603
Synonyms: ANHD; Dann-Epstein-Sohar syndrome; ITPR2-RELATED CONDITION
Parent terms: is a anhidrosis
Evidence codes: IEA electronic annotation

Associated genes (1):
- Itpr2 (inositol 1,4,5-trisphosphate receptor, type 2): implicated via orthology, IEA based on ITPR2 (Hsa), Itpr2 (Mmu)
